Organism: Xenopus laevis
Source: Gene Ontology annotations
Aspect: biological process
Evidence codes: IDA direct assay; IEA electronic annotation; IGI genetic interaction; IMP mutant phenotype; IPI physical interaction; ISA sequence alignment; ISS sequence or structural similarity; TAS traceable author statement

Genes annotated directly (43):
- tcf7l1.L (transcription factor 7 like 1 L homeolog): acts upstream of or within, IDA PMID:9308964
- dzip1.L (DAZ interacting zinc finger protein 1 L homeolog): acts upstream of or within, IMP (has input gli1.S) PMID:21878643
- wt1.S (WT1 transcription factor S homeolog): acts upstream of or within, IMP PMID:16574097; IEA
- thrb.L (thyroid hormone receptor, beta L homeolog): acts upstream of or within, IDA PMID:7590246
- sox3.S (SRY-box 3 S homeolog): acts upstream of or within, IDA PMID:14522872; IMP PMID:17608734
- ripply2.S (ripply transcriptional repressor 2 S homeolog): acts upstream of or within, IDA PMID:16971787; IDA PMID:19247927
- zic2.L (Zic family member 2 L homeolog): acts upstream of or within, IMP PMID:16207750; IDA PMID:9634234
- irx1.L (iroquois homeobox 1 L homeolog): acts upstream of or within, IDA PMID:11171338; IDA PMID:11747072
- ripply3.S (ripply transcriptional repressor 3 S homeolog): acts upstream of or within, IDA PMID:19247927
- id4.L (inhibitor of DNA binding 4, HLH protein L homeolog): acts upstream of or within, IDA PMID:14651922; IEA
- hey1.S (hes related family bHLH transcription factor with YRPW motif 1 S homeolog): acts upstream of or within, IDA PMID:15451171; IMP PMID:15531363; IEA
- ventx3.2.S (VENT homeobox 3, gene 2 S homeolog): acts upstream of or within, IMP PMID:10585564
- sfrp5.L (secreted frizzled-related protein 5 L homeolog): acts upstream of or within, IMP (part of negative regulation of canonical Wnt signaling pathway; part of negative regulation of non-canonical Wnt signaling pathway) PMID:18981481
- osr1.L (odd-skipped related transcription factor 1 L homeolog): acts upstream of or within, IMP PMID:17011543
- hes7.L (hairy and enhancer of split 7, gene 1 L homeolog): acts upstream of or within, IMP PMID:15935340; IEA
- hes4.L (hes family bHLH transcription factor 4 L homeolog): acts upstream of or within, IMP PMID:16316406; IMP PMID:16586347; IMP PMID:17724611; IMP PMID:18721802; 1 more
- hes1.L (hes family bHLH transcription factor 1 L homeolog): acts upstream of or within, IMP PMID:11677053; IEA
- mdfic.S (MyoD family inhibitor domain containing S homeolog): acts upstream of or within, IMP PMID:11238923; IMP PMID:15923623
- id2.L (inhibitor of DNA binding 2 L homeolog): acts upstream of or within, IDA PMID:14651922; IEA
- id3.S (inhibitor of DNA binding 3, HLH protein S homeolog): acts upstream of or within, IEA; ISS
- dact1.S (dishevelled-binding antagonist of beta-catenin 1 S homeolog): acts upstream of or within, IDA PMID:17084360
- hes1.S (hes family bHLH transcription factor 1 S homeolog): acts upstream of or within, ISS; IEA
- hesx1.L (HESX homeobox 1 L homeolog): acts upstream of or within, IMP PMID:10498686; IMP PMID:17511981
- notch1.S (notch 1 receptor S homeolog): acts upstream of or within, IDA PMID:12456650
- gtf2ird1.S (GTF2I repeat domain containing 1 S homeolog): acts upstream of or within, IDA PMID:16055724; IDA PMID:18922797
- id2.S (inhibitor of DNA binding 2 S homeolog): acts upstream of or within, IEA; ISS
- irx3.L (iroquois homeobox 3 L homeolog): acts upstream of or within, IMP PMID:19268445
- rita1.L (RBPJ interacting and tubulin associated 1 L homeolog): acts upstream of or within, TAS PMID:21102556
- ventx1.2.S (VENT homeobox 1, gene 2 S homeolog): acts upstream of or within, IMP PMID:12050139; IMP PMID:9502725; IMP PMID:9545242
- foxd1.L (forkhead box D1 L homeolog): acts upstream of or within, IMP PMID:10096060; IDA PMID:9811586
- zbtb33.S (zinc finger and BTB domain containing 33 S homeolog): acts upstream of or within, IDA PMID:15543138
- fgf9.S (fibroblast growth factor 9 S homeolog): acts upstream of or within, ISA PMID:16219985
- ventx1.L (VENT homeobox 1 gene 1 L homeolog): acts upstream of or within, IMP PMID:12890483
- id3.L (inhibitor of DNA binding 3, HLH protein L homeolog): acts upstream of or within, IDA PMID:14651922; IPI with hes4.L PMID:18721802; IDA PMID:7619724; IDA PMID:7734394; 1 more
- hes4.S (hes family bHLH transcription factor 4 S homeolog): acts upstream of or within, IMP PMID:10976052; IMP PMID:14681193; IMP PMID:17724611; IEA
- hes2.L (hes family bHLH transcription factor 2 L homeolog): acts upstream of or within, IMP PMID:17008450; IEA
- tle4.S (TLE family member 4, transcriptional corepressor S homeolog): acts upstream of or within, IGI with foxd3.L PMID:17138566; IDA PMID:9783587
- osr2.S (odd-skipped related transcription factor 2 S homeolog): acts upstream of or within, IMP PMID:17011543
- elavl2.L (ELAV like neuron-specific RNA binding protein 2 L homeolog): acts upstream of or within, IDA PMID:16199879
- lbx1.L (ladybird homeobox 1 L homeolog): acts upstream of or within, IMP PMID:16339190
- ripply2.2.S (ripply2 homolog, gene 2 S homeolog): acts upstream of or within, IDA PMID:16586348; IDA PMID:19247927
- sox17b.S (SRY (sex determining region Y)-box 17 beta, gene 1 S homeolog): acts upstream of or within, IMP PMID:10549281
- snai1.S (snail family zinc finger 1 S homeolog): acts upstream of or within, IDA PMID:12490555

Genes annotated directly: acts upstream of or within, IEA (99):
- drap1.S (DR1-associated protein 1 (negative cofactor 2 alpha) S homeolog)
- hdac7.S (histone deacetylase 7 S homeolog)
- ncor2.S (nuclear receptor corepressor 2 S homeolog)
- hes5.6.S (hairy and enhancer of split 5, gene 6 S homeolog)
- hes5.L (hes family bHLH transcription factor 5 gene 1 L homeolog)
- mxd1.L (MAX dimerization protein 1 L homeolog)
- nr0b1.L (nuclear receptor subfamily 0 group B member 1 L homeolog)
- hes3.L (hairy and enhancer of split 3 L homeolog)
- sall1.S (spalt-like transcription factor 1 S homeolog)
- hdac5.S (histone deacetylase 5 S homeolog)
- gatad2b.S (GATA zinc finger domain containing 2B S homeolog)
- hes5.4.L (hairy and enhancer of split 5 gene 4 L homeolog)
- rbpj.S (recombination signal binding protein for immunoglobulin kappa J region S homeolog)
- hic2.S (hypermethylated in cancer 2 S homeolog)
- dr1.L (down-regulator of transcription 1 L homeolog)
- gzf1.S (GDNF inducible zinc finger protein 1 S homeolog)
- bhlhe41.S (basic helix-loop-helix family member e41 S homeolog)
- kdm1a.L (lysine (K)-specific demethylase 1A L homeolog)
- nr2f6.S (nuclear receptor subfamily 2 group F member 6 S homeolog)
- hdac5.L (histone deacetylase 5 L homeolog)
- rreb1.L (ras responsive element binding protein 1 L homeolog)
- hes6.L (hairy and enhancer of split 6, gene 1 L homeolog)
- zeb1.L (zinc finger E-box binding homeobox 1 L homeolog)
- hes5.3.L (hes family bHLH transcription factor 5, gene 3 L homeolog)
- nr2f6.L (nuclear receptor subfamily 2 group F member 6 L homeolog)
- hes5.2.L (hairy and enhancer of split 5, gene 2 L homeolog)
- taf3.S (TATA-box binding protein associated factor 3 S homeolog)
- hes5.5.L (hairy and enhancer of split 5 gene 5 L homeolog)
- spdef.S (SAM pointed domain containing ETS transcription factor S homeolog)
- ctnnbip1.S (catenin beta interacting protein 1 S homeolog)
- sall4.L (spalt-like transcription factor 4 L homeolog)
- cdc73.S (cell division cycle 73 S homeolog)
- sin3a.S (SIN3 transcription regulator family member A S homeolog)
- lyar.L (Ly1 antibody reactive L homeolog)
- bhlhe40.L (basic helix-loop-helix family member e40 L homeolog)
- rreb1.S (ras responsive element binding protein 1 S homeolog)
- znf208.L (zinc finger protein 208 L homeolog)
- dr1.S (down-regulator of transcription 1 S homeolog)
- hes5.7.S (hairy and enhancer of split 5, gene 7 S homeolog)
- hes5.8.L (hairy and enhancer of split 5, gene 8 L homeolog)
- hes6.S (hairy and enhancer of split 6, gene 1 S homeolog)
- hic1.L (hypermethylated in cancer 1 L homeolog)
- drap1.L (DR1-associated protein 1 (negative cofactor 2 alpha) L homeolog)
- prdm1.L (PR domain 1 L homeolog)
- ncor1.S (nuclear receptor corepressor 1 S homeolog)
- hey2.L (hes related family bHLH transcription factor with YRPW motif 2 L homeolog)
- bhlhe41.L (basic helix-loop-helix family member e41 L homeolog)
- zfpm1.L (zinc finger protein, FOG family member 1 L homeolog)
- hes5.S (hes family bHLH transcription factor 5 gene 1 S homeolog)
- ncor1.L (nuclear receptor corepressor 1 L homeolog)
- hes7.2.L (hes family bHLH transcription factor 7 L homeolog)
- hes5.9.L (hairy and enhancer of split 5, gene 9 L homeolog)
- hey1.L (hes related family bHLH transcription factor with YRPW motif 1 L homeolog)
- hes5.5.S (hairy and enhancer of split 5 gene 5 S homeolog)
- hes6.2.L (hes family bHLH transcription factor 6 L homeolog)
- prdm1.S (PR domain 1 S homeolog)
- gatad2a.L (GATA zinc finger domain containing 2A L homeolog)
- esr-5.L (bHLH-WRPW transcription factor ESR-5 L homeolog)
- pcgf2.S (polycomb group ring finger 2 S homeolog)
- zhx2.S (zinc fingers and homeoboxes 2 S homeolog)
- rbpj.L (recombination signal binding protein for immunoglobulin kappa J region L homeolog)
- cdc73.L (cell division cycle 73 L homeolog)
- gatad2a.S (GATA zinc finger domain containing 2A S homeolog)
- hes5.3.S (hes family bHLH transcription factor 5, gene 3 S homeolog)
- sin3a.L (SIN3 transcription regulator family member A L homeolog)
- hes5.6.L (hairy and enhancer of split 5, gene 6 L homeolog)
- hexim1.S (hexamethylene bis-acetamide inducible 1 S homeolog)
- zbtb18.L (zinc finger and BTB domain containing 18 L homeolog)
- gzf1.L (GDNF inducible zinc finger protein 1 L homeolog)
- helt.L (helt bHLH transcription factor L homeolog)
- mxd1.S (MAX dimerization protein 1 S homeolog)
- hdac4.L (histone deacetylase 4 L homeolog)
- nfx1.S (nuclear transcription factor, X-box binding 1 S homeolog)
- hes5.10.L (hairy and enhancer of split 5 gene 10 L homeolog)
- hes5.4.S (hairy and enhancer of split 5 gene 4 S homeolog)
- hdac4.S (histone deacetylase 4 S homeolog)
- hes5.9.S (hairy and enhancer of split 5, gene 9 S homeolog)
- sufu.L (SUFU negative regulator of hedgehog signaling L homeolog)
- ctnnbip1.L (catenin beta interacting protein 1 L homeolog)
- hexim1.L (hexamethylene bis-acetamide inducible 1 L homeolog)
- hes5.2.S (hairy and enhancer of split 5, gene 2 S homeolog)
- zeb1.S (zinc finger E-box binding homeobox 1 S homeolog)
- zeb2.S (zinc finger E-box binding homeobox 2 S homeolog)
- hes5.8.S (hairy and enhancer of split 5, gene 8 S homeolog)
- hic2.L (hypermethylated in cancer 2 L homeolog)
- sall1.L (spalt-like transcription factor 1 L homeolog)
- sufu.S (SUFU negative regulator of hedgehog signaling S homeolog)
- bhlhe40.S (basic helix-loop-helix family member e40 S homeolog)
- zfpm1.S (zinc finger protein, FOG family member 1 S homeolog)
- mecp2.S (methyl-CpG binding protein 2 S homeolog)
- znf585a.L (zinc finger protein 585A L homeolog)
- pcgf2.L (polycomb group ring finger 2 L homeolog)
- hes5.10.S (hairy and enhancer of split 5 gene 10 S homeolog)
- wwp2.L (WW domain containing E3 ubiquitin protein ligase 2 L homeolog)
- hes3.S (hairy and enhancer of split 3 S homeolog)
- hes5.7.L (hairy and enhancer of split 5, gene 7 L homeolog)
- hes6.2.S (hes family bHLH transcription factor 6 S homeolog)
- hdac7.L (histone deacetylase 7 L homeolog)
- hes7.2.S (hes family bHLH transcription factor 7 S homeolog)

Genes annotated directly: acts upstream of or within, ISS (37):
- aurkb.L (aurora kinase B L homeolog)
- aurkb.S (aurora kinase B S homeolog)
- ccnd1.L (cyclin D1 L homeolog)
- ctr9.S (CTR9 homolog, Paf1/RNA polymerase II complex component S homeolog)
- flcn.S (folliculin S homeolog)
- foxp2.L (forkhead box P2 L homeolog)
- foxp4.S (forkhead box P4 S homeolog)
- hdac3.S (histone deacetylase 3 S homeolog)
- hhex.L (hematopoietically expressed homeobox L homeolog)
- impact.L (impact RWD domain protein L homeolog)
- insm1.L (insulinoma associated 1 L homeolog)
- irx1.S (iroquois homeobox 1 S homeolog)
- loxl2.L (lysyl oxidase like 2 L homeolog)
- nr2c1.L (nuclear receptor subfamily 2 group C member 1 L homeolog)
- nr2c1.S (nuclear receptor subfamily 2 group C member 1 S homeolog)
- osr2.L (odd-skipped related transcription factor 2 L homeolog)
- paf1.L (PAF1 homolog, Paf1/RNA polymerase II complex component L homeolog)
- parp1.L (poly(ADP-ribose) polymerase 1 L homeolog)
- pax2.L (paired box 2 L homeolog)
- plk1.S (polo like kinase 1 S homeolog)
- ring1.L (ring finger protein 1 L homeolog)
- ring1.S (ring finger protein 1 S homeolog)
- sap30l.L (SAP30-like L homeolog)
- sap30l.S (SAP30-like S homeolog)
- smyd2.L (SET and MYND domain containing 2 L homeolog)
- smyd2.S (SET and MYND domain containing 2 S homeolog)
- sox14.S (SRY-box 14 S homeolog)
- sox21.S (SRY-box 21 S homeolog)
- tcf21.L (transcription factor 21 L homeolog)
- tfap2b.L (transcription factor AP-2 beta L homeolog)
- tpr.S (translocated promoter region, nuclear basket protein S homeolog)
- uhrf1.S (ubiquitin-like with PHD and ring finger domains 1 S homeolog)
- ventx1.S (VENT homeobox 1 gene 1 S homeolog)
- wt1.L (WT1 transcription factor L homeolog)
- zic2.S (Zic family member 2 S homeolog)
- znf652.L (zinc finger protein 652 L homeolog)
- znf652.S (zinc finger protein 652 S homeolog)

GO term: negative regulation of transcription by RNA polymerase II
Any process that stops, prevents, or reduces the frequency, rate or extent of transcription mediated by RNA polymerase II.
Identifier: GO:0000122
Synonyms: down regulation of transcription from RNA polymerase II promoter; down-regulation of transcription from RNA polymerase II promoter; downregulation of transcription from RNA polymerase II promoter; inhibition of transcription from RNA polymerase II promoter; negative regulation of transcription from Pol II promoter; negative regulation of transcription from RNA polymerase II promoter
Parent terms: is a regulation of transcription by RNA polymerase II; is a negative regulation of DNA-templated transcription
Regulates: negatively regulates transcription by RNA polymerase II
